# PMC2572865__F1

Organism: Homo sapiens
Source: Harmonizome dataset PFOCR Pathway Figure Associations 2024
Set type: pathway
Association: protein-pathway associations extracted from figures in published literature
Measurement: association by literature curation

Hematopoietic niche and bone meet (Pathway Figure Optical Character Recognition, )

Genes (8):
BMPR1A, BMPR1B, CTNNB1, DKK1, JAG1, LRP5, PTH, PTH1R

Study: PMC2572865
Link: https://pfocr.wikipathways.org/figures/PMC2572865__F1.html
